GO term: positive regulation of histamine secretion by mast cell
Species: Gallus gallus
Database: Gene Ontology annotations
Description: Any process that activates or increases the frequency, rate or extent of histamine secretion by mast cell.
Identifier: GO:1903595
Synonyms: up regulation of histamine secretion by mast cell; up-regulation of histamine secretion by mast cell; upregulation of histamine secretion by mast cell
Parent terms: is a positive regulation of mast cell degranulation; is a positive regulation of hormone secretion; is a positive regulation of inflammatory response; is a positive regulation of multicellular organismal process; is a regulation of histamine secretion by mast cell
Regulates: positively regulates histamine secretion by mast cell
Aspect: biological process
Evidence codes: IEA electronic annotation

Genes annotated directly (1):
- SNX4 (sorting nexin 4): involved in, IEA
